Disease: Osteoarthritis, Knee
Species: Homo sapiens
Database: Comparative Toxicogenomics Database
Identifier: MESH:D020370

Marker or mechanism genes (4):
- GDF5 (growth differentiation factor 5): PMID 30374069
- LTBP1 (latent transforming growth factor beta binding protein 1): PMID 30374069
- SBNO1 (strawberry notch homolog 1): PMID 30374069
- WWP2 (WW domain containing E3 ubiquitin protein ligase 2): PMID 30374069

Therapeutic target genes (1):
- MIR219A1 (microRNA 219a-1): PMID 35962723
